Organism: Homo sapiens
Source: Harmonizome dataset TargetScan Predicted Nonconserved microRNA Targets
Set type: microRNA
Association: target gene-microRNA associations predicted using nonconserved miRNA seed sequences
Measurement: association by computational motif search

Genes (391):
MB21D2, TPD52L1, CYP4F11, ARSD, NUDT10, HDDC3, CATSPERT, KIF1B, COQ2, PPP1R21, HBE1, C12orf57, TLCD2, CHRNA1, TRPC5, RNF169, HILPDA, ARL15, HBB, STX2, ZNF469, SMIM19, EMILIN3, HEATR1, KLHL34,
TBX22, PALD1, PRKD2, FAM163B, MTERF1, ZDHHC22, MSL2, GAGE1, POLM, GTF2B, TEDDM1, ALG1, AZIN1, GALT, SPMIP8, VTCN1, TMEM38A, TMEM37, KIR3DL3, PLA2G4C, CCL13, MAPK4, PLIN5, KRT77, DCTN5,
FAM171B, KIR2DS3, KIR2DS1, KCNJ8, FBXO31, RGS14, EDN3, HDAC9, TP53, LYNX1, METTL14, PTGDR, ESS2, TERF2IP, SLC5A9, DEPDC5, GUCY1A1, ABHD15, C1orf210, TNPO2, KIR2DL3, C10orf105, ENO2, OTOA, LINC02872,
HMBS, LMF1, KIR3DS1, CSAD, KIR2DS2, KIR2DS5, PIK3R6, RPAIN, IL38, KIR2DS4, DHX37, KIFBP, GSG1L, GPR39, GRM6, ELMOD3, COASY, CARD11, POMGNT1, ZNHIT6, DDX54, MKS1, AQP3, CACNG4, DNAAF19,
TAPT1, COQ4, PTPRG, BBLN, NDRG1, SPSB1, SLC25A45, EML3, NCAN, NIP7, MSRB3, MAPK11, SCN4B, AFG3L2, MEGF6, ARSJ, MED22, RFK, C2orf72, TMEM130, UBR5, POLH, RAB10, TMEM192, ZNF132,
SRP68, ZNF778, CLDN4, MTMR2, PNO1, DPPA2, TLX2, PLEK, TMEM33, TSKU, CLSTN2, CPB1, MATCAP1, AWAT2, LRTOMT, CCDC69, HOXB4, ZNF586, PDE4D, DSTYK, INTS2, BRF1, CNOT6L, L3MBTL2, UQCC1,
KRTAP2-1, ZNF831, TMEM201, DCTN4, GPATCH2L, TMEM94, ESYT2, SERF2, PABIR2, AKR1D1, MAU2, POMT2, ZNF518B, TRIM62, SRPRB, PAK2, CERT1, ARHGEF38, SLC38A7, DCP1A, CHCHD4, CAB39L, TMEM127, MCMDC2, TMEM129,
CCDC47, BUB1B, TRAF7, SYS1, ABL1, HOOK1, ALDH4A1, SLC33A1, MAPKAPK3, NIN, GADD45B, AKT2, TCAF1, CWC27, ZNF230, FZD8, MARK4, ATRNL1, ITSN1, RUBCNL, GRIA4, FAM20B, MIEF1, CAMK2G, NPNT,
LRRC2, PRKAG3, TMEM217, TP53TG3C, VSX1, CD177, MTHFSD, SUOX, IRX5, SLC1A3, GRIP2, KRTAP5-8, HMBOX1, NAT16, FUT4, SMPD4, TRIM23, C16orf54, ADGRL3, UBE2F, PABPC4L, EGLN3, HEXIM2, APOL6, NIBAN2,
BLCAP, CLEC4F, KDELR2, KRABD5, MEFV, CPT1A, TRUB1, LMO7, MRM1, CCSER2, REPIN1, FANCF, ZBTB42, ARRDC4, NRP2, COX15, INSYN2A, DNAJA4, BARX2, RPL37, SLC36A2, PIWIL2, CLEC10A, CDK6, LRRTM4,
BFAR, FBN1, FAM169BP, LGALS8, GMPR2, FBLN7, CCDC28A, TXLNA, HOXB6, PPP6R1, DLX4, RAB26, DMAC2L, MVB12B, THBS3, USP44, SYCP2L, GSTT1, TLR5, LYRM9, FAM124B, MORN4, RAB33B, MAP2, SPAST,
ITFG2, MRPL15, INCA1, MRPL49, NEK8, P4HA3, ARFGEF3, LDLR, NUDT13, FBXO7, DDB2, MAT2B, CSNK1D, TACC2, KCNS1, VAX2, ATP2A1, CAPRIN1, OSBPL1A, TP53TG3, LRRC47, FANCA, ATG16L2, ING4, C5,
SPAG6, TIMM10B, LRIG1, CDCP1, NLRP4, ADCY2, RUFY2, IFIT1B, INAVA, VAPB, STRIP2, SETD5, CCND1, MRPS33, TTC7A, CDH20, GUCY1B1, RWDD2B, TP53TG3B, EHD1, VAMP1, SLC26A9, SHC1, AFG2A, SEL1L,
AARD, SLC4A1, AQP2, GRID1, KRT32, MYO18B, C15orf61, ZSCAN12, ATG7, PDGFRB, DEFB118, PCBD2, MRRF, MARCHF1, ZNF609, SLC45A1, SRPK1, ADD1, OR2C3, ZDHHC23, DLAT, NAALADL1, PCDHA9, CTNNBIP1, VAC14,
PGM2L1, RHBDD1, SMDT1, TTLL3, TAB2, GEN1, PREP, GFRA3, SP5, NIT2, ALPL, RPEL1, NFATC3, CCDC22, LRRC20, ACSF3, TBL2, PPP1R3G, SEZ6L2, ALMS1, NAGLU, NREP, TAGLN2, YBEY, INTS11,
FNDC10, QDPR, EPN2, IL3, PTPRK, FGB, C19orf38, C7, SUPT6H, MACF1, ADORA2A, LYSMD4, HS3ST2, BLOC1S3, ARNT, RIMOC1

Gene set: hsa-miR-3922-5p
Link: http://www.targetscan.org/cgi-bin/targetscan/vert_70/targetscan.cgi?mirg=hsa-miR-3922-5p
